RNA helicase activity (GO:0003724)
Caenorhabditis elegans, WormEnrichr library GO Molecular Function GeneRIF Predicted zscore

Set type: genes predicted for the term from their co-expression with genes already linked to it

Genes (200):
dhc-1, fbxa-212, eel-1, let-716, pid-5, bath-7, npp-6, fbxa-193, C16A11.4, parg-1, pold-1, F54D10.4, vps-13A, Y53F4B.9, prde-1, imph-1, mut-7, K05C4.4, Y37H2A.7, B0511.12, rtel-1, lars-1, snpc-4, pole-1, hpo-40,
csr-1, herd-1, zim-3, cye-1, prg-1, mut-14, hcp-1, catp-6, psme-4, xpd-1, smc-4, C28H8.3, msh-2, fln-1, smgl-1, iars-1, ddx-19, apc-1, msh-5, acly-2, cua-1, T26A5.2, F54E12.2, fbxa-198, C16A11.5,
bath-14, rrf-3, rga-3, Y82E9BR.2, npp-21, K11H3.4, npp-15, bath-34, ecps-1, dcaf-1, M162.9, fbxa-197, iars-2, wago-1, npp-12, heri-1, cin-4, gcn-2, rde-1, uba-2, top-3B, H05L14.2, elpc-1, Y32B12B.4, ythc-2,
klp-19, sep-1, let-363, slmp-1, adpr-1, K11H3.8, Y102A5C.5, attf-3, C18H2.2, nefr-1, R10H10.7, polq-1, tim-1, Y57A10A.31, K06B9.4, vars-1, apc-17, lrg-1, btf-1, K09D9.12, Y59A8B.21, zyg-9, par-4, bltp-2, vps-8,
F55A3.7, C16A11.3, trpp-11, npp-10, bath-19, T14B4.1, trr-1, smg-3, ints-2, ego-1, M116.5, T19B4.5, Y43F11A.6, hrde-1, fbxa-207, C30G12.6, K12D12.5, Y54G11A.1, rod-1, ttc-37, prg-2, fbxa-203, parp-1, nmy-2, mre-11,
C28A5.1, Y54E10A.11, mel-28, met-2, ints-1, rpn-2, C14B1.7, R05D3.12, D1044.6, Y57A10A.4, htp-3, mars-1, T24B8.7, ocrl-1, Y37H2A.18, F25G6.9, Y35H6.3, tbcd-1, clk-2, Y57A10A.1, mlst-8, parn-1, F45F2.10, bath-12, B0250.7,
F54B3.1, Y56A3A.16, toe-1, bath-11, Y71H2B.5, him-1, npp-14, him-6, cyk-3, rpc-1, ddb-1, duo-3, znfx-1, atl-1, R11A8.1, Y48G1BL.5, morc-1, T23H2.3, egl-45, npp-3, hsp-90, aspm-1, smc-6, F01G4.4, C27F2.7,
ubr-1, Y41D4B.4, rmh-1, ubr-4, spd-5, smgl-2, coh-4, tpp-2, Y53C10A.1, ppw-2, sart-3, dna-2, C09D4.4, dgk-4, R119.1, wrn-1, athp-1, mip-2, msh-6, F59H6.2, duo-1, tat-3, ztf-20, hum-2, puf-8
